# X-Linked immunodeficiency 74

Organism: Homo sapiens
Source: Rat Genome Database disease ontology annotations
Evidence codes: IAGP association of genotype and phenotype

A T cell deficiency characterized by severe respiratory insufficiency in response to infection with the COVID19 coronavirus and impaired signaling through the TLR7 pathway that has material basis in hemizygous mutation in the TLR7 gene on chromosome Xp22.2.

Genes annotated directly (1):
- TLR7 (toll like receptor 7): IAGP from ClinVar; IAGP from OMIM; IAGP from ClinVar PMID:25741868; 2 more

Identifier: DOID:0112063
Synonyms: COVID19-related immunodeficiency-74, X-linked; IMD74; Immunodeficiency 74; Immunodeficiency 74, COVID19-related; respiratory insufficiency due to SARS-CoV-2 viral infection; TLR7 deficiency
Parent terms: is a X-linked recessive disease; is a COVID-19; is a T cell deficiency
